Paresthesia
Homo sapiens, Human Phenotype Ontology gene annotations

Abnormal sensations such as tingling, pricking, or numbness of the skin with no apparent physical cause.

Identifier: HP:0003401
Synonyms: Paresthesias; Pins and needles feeling; Tingling
Parent terms: is a Abnormal exteroceptive sensation
Child terms with annotated genes: Acroparesthesia (10)

Genes with this phenotype in their diseases (127):
- COQ6 (coenzyme Q6, monooxygenase): Full schwannomatosis (ORPHA:93921, occasional)
- MEFV (MEFV innate immunity regulator, pyrin): Behçet disease (ORPHA:117, occasional)
- MEN1 (menin 1): Insulinoma (ORPHA:97279, occasional)
- SEPTIN9 (septin 9): Neuralgic amyotrophy (ORPHA:2901, frequent)
- ALAD (aminolevulinate dehydratase): porphyria due to ALA dehydratase deficiency (OMIM:612740)
- SERPING1 (serpin family G member 1): Hereditary angioedema type 1 (ORPHA:100050, very frequent)
- UROS (uroporphyrinogen III synthase): Congenital erythropoietic porphyria (ORPHA:79277, very rare)
- SCN3A (sodium voltage-gated channel alpha subunit 3): Familial focal epilepsy with variable foci (ORPHA:98820, occasional)
- TK2 (thymidine kinase 2): Autosomal recessive progressive external ophthalmoplegia (ORPHA:254886, frequent)
- HLA-DRB1 (major histocompatibility complex, class II, DR beta 1): Giant cell arteritis (ORPHA:397, occasional); multiple sclerosis (OMIM:126200)
- SH2B3 (SH2B adaptor protein 3): Essential thrombocythemia (ORPHA:3318, very frequent)
- CASR (calcium sensing receptor): Autosomal dominant hypocalcemia (ORPHA:428, very frequent); autosomal dominant hypocalcemia 1 (OMIM:601198, 3/7)
- KCNJ1 (potassium inwardly rectifying channel subfamily J member 1): Bartter disease type 2 (OMIM:241200)
- GNAS (GNAS complex locus): Pseudohypoparathyroidism type 1B (ORPHA:94089, occasional); McCune-Albright syndrome (ORPHA:562, occasional); Pseudohypoparathyroidism type 1A (ORPHA:79443, occasional); 1 more
- SBF2 (SET binding factor 2): Charcot-Marie-Tooth disease type 4B2 (ORPHA:99956, occasional)
- PTPN22 (protein tyrosine phosphatase non-receptor type 22): Giant cell arteritis (ORPHA:397, occasional)
- IL12A-AS1 (IL12A antisense RNA 1): Behçet disease (ORPHA:117, occasional)
- CALR (calreticulin): Essential thrombocythemia (ORPHA:3318, very frequent)
- SLC19A2 (solute carrier family 19 member 2): Thiamine-responsive megaloblastic anemia syndrome (ORPHA:49827, very frequent)
- JAK2 (Janus kinase 2): Familial thrombocytosis (ORPHA:71493, frequent); Polycythemia vera (ORPHA:729, frequent); Essential thrombocythemia (ORPHA:3318, very frequent)
- MPL (MPL proto-oncogene, thrombopoietin receptor): Familial thrombocytosis (ORPHA:71493, frequent); Essential thrombocythemia (ORPHA:3318, very frequent)
- MUTYH (mutY DNA glycosylase): Familial colorectal cancer Type X (ORPHA:440437, occasional)
- PMP22 (peripheral myelin protein 22): Charcot-Marie-Tooth disease type 1A (ORPHA:101081, occasional); Hereditary neuropathy with liability to pressure palsies (ORPHA:640, frequent)
- ERAP1 (endoplasmic reticulum aminopeptidase 1): Behçet disease (ORPHA:117, occasional)
- CHEK2 (checkpoint kinase 2): Familial colorectal cancer Type X (ORPHA:440437, occasional)
- NPRL3 (NPR3 like, GATOR1 complex subunit): Familial focal epilepsy with variable foci (ORPHA:98820, occasional)
- RPS20 (ribosomal protein S20): Familial colorectal cancer Type X (ORPHA:440437, occasional)
- SMARCB1 (SWI/SNF related BAF chromatin remodeling complex subunit B1): Full schwannomatosis (ORPHA:93921, occasional)
- STAT4 (signal transducer and activator of transcription 4): Behçet disease (ORPHA:117, occasional)
- ERLIN2 (ER lipid raft associated 2): spastic paraplegia 18a, autosomal dominant (OMIM:620512, 1/5)
- YY1 (YY1 transcription factor): Insulinoma (ORPHA:97279, occasional)
- NF2 (NF2, moesin-ezrin-radixin like (MERLIN) tumor suppressor): Full schwannomatosis (ORPHA:93921, occasional)
- TRAPPC2 (trafficking protein particle complex subunit 2): Spondyloepiphyseal dysplasia tarda (ORPHA:93284, very rare)
- KLRC4 (killer cell lectin like receptor C4): Behçet disease (ORPHA:117, occasional)
- TOP3A (DNA topoisomerase III alpha): Autosomal recessive progressive external ophthalmoplegia (ORPHA:254886, frequent)
- GNA11 (G protein subunit alpha 11): Autosomal dominant hypocalcemia (ORPHA:428, very frequent); autosomal dominant hypocalcemia 2 (OMIM:615361, 1/2)
- PRRT2 (proline rich transmembrane protein 2): Familial or sporadic hemiplegic migraine (ORPHA:569, frequent); Paroxysmal exertion-induced dyskinesia (ORPHA:98811, frequent)
- FAS (Fas cell surface death receptor): Behçet disease (ORPHA:117, occasional)
- SLC12A1 (solute carrier family 12 member 1): Bartter disease type 1 (OMIM:601678)
- KRIT1 (KRIT1 ankyrin repeat containing): Familial cerebral cavernous malformation (ORPHA:221061, frequent)
- TGFBR2 (transforming growth factor beta receptor 2): Lynch syndrome (ORPHA:144, occasional)
- STX16 (syntaxin 16): Pseudohypoparathyroidism type 1B (ORPHA:94089, occasional)
- POLE (DNA polymerase epsilon, catalytic subunit): Familial colorectal cancer Type X (ORPHA:440437, occasional)
- LZTR1 (leucine zipper like post translational regulator 1): Full schwannomatosis (ORPHA:93921, occasional)
- SRPX2 (sushi repeat containing protein X-linked 2): Self-limited epilepsy with centrotemporal spikes (ORPHA:1945, occasional)
- BMPR1A (bone morphogenetic protein receptor type 1A): Familial colorectal cancer Type X (ORPHA:440437, occasional)
- CCM2 (CCM2 scaffold protein): Familial cerebral cavernous malformation (ORPHA:221061, frequent)
- KRT14 (keratin 14): Localized epidermolysis bullosa simplex (ORPHA:79400, frequent)
- RRM1 (ribonucleotide reductase catalytic subunit M1): Autosomal recessive progressive external ophthalmoplegia (ORPHA:254886, frequent)
- DEPDC5 (DEP domain containing 5, GATOR1 subcomplex subunit): Familial focal epilepsy with variable foci (ORPHA:98820, occasional)
- SLC2A1 (solute carrier family 2 member 1): dystonia 9 (OMIM:601042); Paroxysmal exertion-induced dyskinesia (ORPHA:98811, frequent); Paroxysmal dystonic choreathetosis with episodic ataxia and spasticity (ORPHA:53583, frequent)
- CUBN (cubilin): Imerslund-Grasbeck syndrome type 1 (OMIM:261100)
- RAB32 (RAB32, member RAS oncogene family): Parkinson disease 26, autosomal dominant, susceptibility to (OMIM:620923, 1/1)
- THPO (thrombopoietin): Familial thrombocytosis (ORPHA:71493, frequent)
- GATA1 (GATA binding protein 1): Congenital erythropoietic porphyria (ORPHA:79277, very rare)
- LIFR (LIF receptor subunit alpha): Stüve-Wiedemann syndrome (ORPHA:3206, very frequent)
- ATP1A2 (ATPase Na+/K+ transporting subunit alpha 2): Familial or sporadic hemiplegic migraine (ORPHA:569, frequent)
- LIG3 (DNA ligase 3): Mitochondrial neurogastrointestinal encephalomyopathy (ORPHA:298, frequent)
- CCND1 (cyclin D1): Multiple myeloma (ORPHA:29073, occasional)
- LAMB1 (laminin subunit beta 1): adult-onset leukoencephalopathy without lacunae (OMIM:621424, 1/1)
- SLC12A3 (solute carrier family 12 member 3): Gitelman syndrome (OMIM:263800); Gitelman syndrome (ORPHA:358, very rare)
- MSH6 (mutS homolog 6): Lynch syndrome (ORPHA:144, occasional)
- SCYL1 (SCY1 like pseudokinase 1): Acute infantile liver failure-cerebellar ataxia-peripheral sensory motor neuropathy syndrome (ORPHA:466794, frequent); acute infantile liver failure-cerebellar ataxia-peripheral sensory motor neuropathy syndrome (OMIM:616719, 1/3)
- TRIM32 (tripartite motif containing 32): autosomal recessive limb-girdle muscular dystrophy type 2H (OMIM:254110, 1/2)
- GPR101 (G protein-coupled receptor 101): Acromegaly (ORPHA:963, frequent)
- CBLIF (cobalamin binding intrinsic factor): Congenital intrinsic factor deficiency (ORPHA:332, occasional); hereditary intrinsic factor deficiency (OMIM:261000)
- VCP (valosin containing protein): Autosomal dominant Charcot-Marie-Tooth disease type 2Y (ORPHA:435387, occasional)
- IL12A (interleukin 12A): Behçet disease (ORPHA:117, occasional)
- PMS2 (PMS1 homolog 2, mismatch repair system component): Lynch syndrome (ORPHA:144, occasional)
- TLR4 (toll like receptor 4): Behçet disease (ORPHA:117, occasional)
- CACNA1A (calcium voltage-gated channel subunit alpha1 A): episodic ataxia type 2 (OMIM:108500); Familial or sporadic hemiplegic migraine (ORPHA:569, frequent)
- SCN1A (sodium voltage-gated channel alpha subunit 1): Familial or sporadic hemiplegic migraine (ORPHA:569, frequent)
- GNA14 (G protein subunit alpha 14): Tufted angioma (ORPHA:1063, occasional)
- POLG (DNA polymerase gamma, catalytic subunit): Autosomal recessive progressive external ophthalmoplegia (ORPHA:254886, frequent); Mitochondrial neurogastrointestinal encephalomyopathy (ORPHA:298, frequent)
- HINT1 (histidine triad nucleotide binding protein 1): Autosomal recessive axonal neuropathy with neuromyotonia (ORPHA:324442, occasional)
- NPAT (nuclear protein, coactivator of histone transcription): Familial colorectal cancer Type X (ORPHA:440437, occasional)
- MSH2 (mutS homolog 2): Lynch syndrome (ORPHA:144, occasional)
- UROD (uroporphyrinogen decarboxylase): Hepatoerythropoietic porphyria (ORPHA:95159, very rare)
- KRT5 (keratin 5): Localized epidermolysis bullosa simplex (ORPHA:79400, frequent)
- ATXN1 (ataxin 1): spinocerebellar ataxia type 1 (OMIM:164400, 1/5)
- MFN2 (mitofusin 2): Multiple symmetric lipomatosis (ORPHA:2398, frequent); Autosomal dominant Charcot-Marie-Tooth disease type 2A2 (ORPHA:99947, occasional)
- RRM2B (ribonucleotide reductase regulatory TP53 inducible subunit M2B): Mitochondrial neurogastrointestinal encephalomyopathy (ORPHA:298, frequent)
- C4A (complement C4A (Chido/Rodgers blood group)): Behçet disease (ORPHA:117, occasional)
- IL10 (interleukin 10): Behçet disease (ORPHA:117, occasional)
- HLA-DQB1 (major histocompatibility complex, class II, DQ beta 1): multiple sclerosis (OMIM:126200)
- PRNP (prion protein (Kanno blood group)): Gerstmann-Straussler-Scheinker syndrome (ORPHA:356, frequent)
- PIK3CA (phosphatidylinositol-4,5-bisphosphate 3-kinase catalytic subunit alpha): Lynch syndrome (ORPHA:144, occasional); Familial cerebral cavernous malformation (ORPHA:221061, frequent)
- MTHFR (methylenetetrahydrofolate reductase): homocystinuria due to methylene tetrahydrofolate reductase deficiency (OMIM:236250)
- POLD1 (DNA polymerase delta 1, catalytic subunit): Familial colorectal cancer Type X (ORPHA:440437, occasional)
- ATM (ATM serine/threonine kinase): Familial colorectal cancer Type X (ORPHA:440437, occasional)
- AIP (AHR interacting HSP90 co-chaperone): Acromegaly (ORPHA:963, frequent)
- KRAS (KRas proto-oncogene, GTPase): Lynch syndrome (ORPHA:144, occasional)
- SCN4A (sodium voltage-gated channel alpha subunit 4): Hyperkalemic periodic paralysis (ORPHA:682, occasional)
- TET2 (tet methylcytosine dioxygenase 2): Essential thrombocythemia (ORPHA:3318, very frequent)
- NAGA (alpha-N-acetylgalactosaminidase): Alpha-N-acetylgalactosaminidase deficiency type 1 (ORPHA:79279, occasional)
- EPCAM (epithelial cell adhesion molecule): Lynch syndrome (ORPHA:144, occasional)
- IL23R (interleukin 23 receptor): Behçet disease (ORPHA:117, occasional)
- BRCA2 (BRCA2 DNA repair associated): Familial colorectal cancer Type X (ORPHA:440437, occasional)
- CLCNKB (chloride voltage-gated channel Kb): Gitelman syndrome (ORPHA:358, very rare)
- PMS1 (PMS1 homolog 1, mismatch repair system component): Lynch syndrome (ORPHA:144, occasional)
- OPA3 (outer mitochondrial membrane lipid metabolism regulator OPA3): Autosomal dominant optic atrophy and cataract (ORPHA:67036, frequent)
- HPDL (4-hydroxyphenylpyruvate dioxygenase like): spastic paraplegia 83, autosomal recessive (OMIM:619027, 1/5)
- GBE1 (1,4-alpha-glucan branching enzyme 1): adult polyglucosan body disease (OMIM:263570, 5/7)
- MLH1 (mutL homolog 1): Lynch syndrome (ORPHA:144, occasional)
- LITAF (lipopolysaccharide induced TNF factor): Charcot-Marie-Tooth disease type 1C (OMIM:601098, 1/2)
- NEFL (neurofilament light chain): Charcot-Marie-Tooth disease type 1F (ORPHA:101085, occasional)
- KIF5A (kinesin family member 5A): Autosomal dominant spastic paraplegia type 10 (ORPHA:100991, occasional)
- TP53 (tumor protein p53): Essential thrombocythemia (ORPHA:3318, very frequent)
- VWA1 (von Willebrand factor A domain containing 1): neuronopathy, distal hereditary motor, autosomal recessive 7 (OMIM:619216, 3/17)
- GABRG2 (gamma-aminobutyric acid type A receptor subunit gamma2): Self-limited epilepsy with centrotemporal spikes (ORPHA:1945, occasional)
- GRIN2A (glutamate ionotropic receptor NMDA type subunit 2A): Self-limited epilepsy with centrotemporal spikes (ORPHA:1945, occasional)
- UBAC2 (UBA domain containing 2): Behçet disease (ORPHA:117, occasional)
- ATL1 (atlastin GTPase 1): neuropathy, hereditary sensory, type 1D (OMIM:613708)
- CCR1 (C-C motif chemokine receptor 1): Behçet disease (ORPHA:117, occasional)
- GLA (galactosidase alpha): Fabry disease (OMIM:301500)
- IFNGR1 (interferon gamma receptor 1): Behçet disease (ORPHA:117, occasional)
- NAGLU (N-acetyl-alpha-glucosaminidase): Charcot-Marie-Tooth disease axonal type 2V (OMIM:616491)
- SEMA4A (semaphorin 4A): Familial colorectal cancer Type X (ORPHA:440437, occasional)
- HLA-B (major histocompatibility complex, class I, B): Giant cell arteritis (ORPHA:397, occasional); Behçet disease (ORPHA:117, occasional)
- NPRL2 (NPR2 like, GATOR1 complex subunit): Familial focal epilepsy with variable foci (ORPHA:98820, occasional)
- TYMP (thymidine phosphorylase): Mitochondrial neurogastrointestinal encephalomyopathy (ORPHA:298, frequent)
- P4HA2 (prolyl 4-hydroxylase subunit alpha 2): Giant cell arteritis (ORPHA:397, occasional)
- TNFRSF1A (TNF receptor superfamily member 1A): Tumor necrosis factor receptor 1 associated periodic syndrome (ORPHA:32960, occasional)
- HMBS (hydroxymethylbilane synthase): acute intermittent porphyria (autosomal dominant) (OMIM:176000)
- APP (amyloid beta precursor protein): ABetaL34V amyloidosis (ORPHA:324703, very frequent); cerebral amyloid angiopathy, APP-related (OMIM:605714, 1/4)
- PDCD10 (programmed cell death 10): Familial cerebral cavernous malformation (ORPHA:221061, frequent)
- CTDP1 (CTD phosphatase 1): Congenital cataracts-facial dysmorphism-neuropathy syndrome (ORPHA:48431, very frequent)

Genes in whose patients this phenotype was looked for and not seen (1):
- SCN9A (sodium voltage-gated channel alpha subunit 9): channelopathy-associated congenital insensitivity to pain, autosomal recessive (OMIM:243000, 0/9)

Further genes annotated to more specific terms (7):
- ADAMTS15 (ADAM metallopeptidase with thrombospondin type 1 motif 15)
- COMP (cartilage oligomeric matrix protein)
- GALC (galactosylceramidase)
- HEXB (hexosaminidase subunit beta)
- LMX1B (LIM homeobox transcription factor 1 beta)
- SLC26A2 (solute carrier family 26 member 2)
- SPTLC2 (serine palmitoyltransferase long chain base subunit 2)
